microRNA set: ceramide-1-phosphate phosphatase activity (GO:0106235)
Species: Mus musculus
Database: miEAA, GO Annotations indirect mature

microRNAs (8):
mmu-miR-709, mmu-miR-16-5p, mmu-miR-181a-5p, mmu-miR-149-5p, mmu-miR-17-5p, mmu-miR-297a-5p, mmu-miR-19b-3p, mmu-miR-758-3p
